Alcaftadine H1-Antihistamine Action
Rattus norvegicus, SMPDB, Enrichment Map gene sets

Identifier: SMP0062881
Note: members projected from human orthologs

Genes (7):
- Itpr1 (inositol 1,4,5-trisphosphate receptor, type 1)
- Hrh1 (histamine receptor H 1)
- Nfkb1 (nuclear factor kappa B subunit 1)
- Prkcb (protein kinase C, beta)
- Plcb1 (phospholipase C beta 1)
- Gnaq (G protein subunit alpha q)
- Gnb1 (G protein subunit beta 1)
